Structure: pharyngeal endoderm
Species: Danio rerio
Database: Alliance of Genome Resources curated wild-type expression
Identifier: ZFA:0001104
Parent terms: is a endoderm; part of pharynx
Aspect: zebrafish anatomy

Genes expressed here (40):
- hhex (hematopoietically expressed homeobox): (Pharyngula:Prim-5, RNA in situ) PMID:17611226; (Pharyngula:Prim-5, RNA in situ) PMID:19488987
- pax2a (paired box 2a): (Pharyngula:Prim-5, RNA in situ) PMID:31797737; (Pharyngula:Prim-5, RNA in situ) PMID:23008514; 3 more
- nkx2-3 (NK2 homeobox 3): (Pharyngula:Prim-15, RNA in situ) PMID:18158147; (Pharyngula:Prim-15, RNA in situ) PMID:25607881
- ripply3 (ripply transcriptional repressor 3): (Segmentation:14-19 somites, RNA in situ) PMID:31091225; (Pharyngula:Prim-5, RNA in situ) PMID:31091225
- rarab (retinoic acid receptor, alpha b): (Pharyngula:Prim-5, RNA in situ) PMID:16455309
- hand2 (heart and neural crest derivatives expressed 2): (Pharyngula:Prim-5, RNA in situ) PMID:21621510; (Pharyngula:Prim-15, RNA in situ) PMID:18590717
- nkx2-5 (NK2 homeobox 5): (Pharyngula:Prim-5, RNA in situ) PMID:10545242
- pax1b (paired box 1b): (Segmentation:14-19 somites, RNA in situ) PMID:24463529
- fgf8a (fibroblast growth factor 8a): (Segmentation:14-19 somites, RNA in situ) PMID:14651935
- npnta (nephronectin a): (Pharyngula:Prim-5, RNA in situ) PMID:21937601
- disp1 (dispatched RND transporter family member 1): (Pharyngula:Prim-15, RNA in situ) PMID:19948063
- pax8 (paired box 8): (Pharyngula:Prim-5, RNA in situ) PMID:19488987
- dnmt3bb.1 (DNA methyltransferase 3 beta, tandem duplicate b.1): (Pharyngula:Prim-5, RNA in situ) PMID:24509247
- foxa2 (forkhead box A2): (Segmentation:20-25 somites, RNA in situ) PMID:12618131; (Pharyngula:Prim-15, RNA in situ) PMID:19416885; 11 more
- aplnra (apelin receptor a): (Pharyngula:Prim-5, RNA in situ) PMID:17085078
- shha (sonic hedgehog signaling molecule a): (Pharyngula:Prim-15, RNA in situ) PMID:23555697; (Pharyngula:Prim-15, RNA in situ) PMID:19948063
- brpf1 (bromodomain and PHD finger containing, 1): (Pharyngula:Prim-5, RNA in situ) PMID:18469222
- dusp6 (dual specificity phosphatase 6): (Pharyngula:Prim-5, RNA in situ) PMID:17553162
- jag1b (jagged canonical Notch ligand 1b): (Pharyngula:Prim-5, RNA in situ) PMID:23008514
- nkx2.4b (NK2 homeobox 4b): (Pharyngula:Prim-5, RNA in situ) PMID:23008514; (Pharyngula:Prim-5, RNA in situ) PMID:17611226; 4 more
- glis3 (GLIS family zinc finger 3): (Pharyngula:Prim-5, RNA in situ) PMID:30555422
- grhl3 (grainyhead like transcription factor 3): (Segmentation:10-13 somites, RNA in situ) PMID:29242584; (Pharyngula:Prim-5, RNA in situ) PMID:24915580; 2 more
- cxcl12b (C-X-C motif chemokine ligand 12b): (Pharyngula:Prim-15, RNA in situ) PMID:21429985; (Pharyngula:Prim-5, RNA in situ) PMID:21429985
- tp73 (tumor protein p73): (Pharyngula:Prim-5, RNA in situ) PMID:15529176
- ptmaa (prothymosin alpha a): (Pharyngula:Prim-5, RNA in situ) PMID:18351673; (Segmentation:20-25 somites, RNA in situ) PMID:18351673
- foxi1 (forkhead box i1): (Segmentation:20-25 somites, RNA in situ) PMID:16077092
- raraa (retinoic acid receptor, alpha a): (Pharyngula:Prim-5, RNA in situ) PMID:16455309
- tmem88a (transmembrane protein 88 a): (Segmentation:14-19 somites, RNA in situ) PMID:39872065; (Segmentation:10-13 somites, RNA in situ) PMID:39872065
- satb2 (SATB homeobox 2): (Pharyngula:Prim-15, RNA in situ) PMID:23555697
- bmper (BMP binding endothelial regulator): (Segmentation:20-25 somites, RNA in situ) PMID:16439480
- pdgfaa (platelet-derived growth factor alpha polypeptide a): (Pharyngula:Prim-15, RNA in situ) PMID:18264099
- hoxa2b (homeobox A2b): (Pharyngula:Prim-15, RNA in situ) PMID:16774997
- nkx3-2 (NK3 homeobox 2): (Pharyngula:Prim-15, RNA in situ) PMID:12588851
- fgf3 (fibroblast growth factor 3): (Segmentation:20-25 somites, RNA in situ) PMID:14651935; (Pharyngula:Prim-5, RNA in situ) PMID:29648648; 1 more
- pdgfab (platelet-derived growth factor alpha polypeptide b): (Pharyngula:Prim-15, RNA in situ) PMID:18264099
- vgll2a (vestigial-like family member 2a): (Pharyngula:Prim-15, RNA in situ) PMID:21741961; (Segmentation:26+ somites, RNA in situ) PMID:21741961; 1 more
- foxa1 (forkhead box A1): (Pharyngula:Prim-15, RNA in situ) PMID:10985854; (Pharyngula:Prim-15, RNA in situ) PMID:26553192
- edn1 (endothelin 1): (Pharyngula:Prim-15, RNA in situ) PMID:17166927
- prdm1a (PR domain containing 1a, with ZNF domain): (Pharyngula:Prim-5, RNA in situ) PMID:19297410; (Pharyngula:Prim-5, RNA in situ) PMID:16949569
- tmem88b (transmembrane protein 88 b): (Segmentation:10-13 somites, RNA in situ) PMID:39872065; (Segmentation:14-19 somites, RNA in situ) PMID:39872065
